branched, curved, elongated, multiseptate vegetative cell
Schizosaccharomyces pombe, PomBase single-locus phenotype annotations

A cell morphology phenotype observed in the vegetative growth phase of the life cycle in which a cell forms one or more branches near a septum, is elongated, has more than one septum, and is curved along the long axis.

Identifier: FYPO:0003677
Synonyms: branched, curved, elongated, multiseptate cell during vegetative growth; branched, curved, long, multiseptate cell
Parent terms: is a branched, elongated, multiseptate cell; is a curved elongated vegetative cell

Genes whose perturbation gives this phenotype (2):
- hos2 (class 1 histone deacetylase Hos2): hos2+ (wild_type, Overexpression, microscopy) PMID:22559741
- mrp1 (ncRNA): mrp1-RR90 (partial_nucleotide_deletion, Not assayed or wild type, microscopy) PMID:8887563
